Relations of Homo sapiens CD1E in curated interaction databases, through Pathway Commons

CD1E interacts with ABHD14A (IntAct/BioGRID) [PMID 28514442, 33961781]; ADAM10 (BioGRID) [PMID 33961781]; ANKRD46 (IntAct/BioGRID) [PMID 28514442]; APLP2 (BioGRID) [PMID 33961781]; B2M (IntAct/BioGRID/HPRD) [PMID 10948205, 28514442, 33961781]; BACE2 (IntAct/BioGRID) [PMID 28514442, 33961781]; C1QL1 (IntAct/BioGRID) [PMID 28514442, 33961781]; CANX (IntAct/BioGRID) [PMID 28514442, 33961781]; CHST10 (BioGRID) [PMID 33961781]; CNTNAP3B (IntAct/BioGRID) [PMID 28514442]; DIPK1A (IntAct/BioGRID) [PMID 28514442, 33961781]; DPAGT1 (IntAct/BioGRID) [PMID 28514442, 33961781]; DSE (BioGRID) [PMID 33961781]; ENTPD7 (IntAct/BioGRID) [PMID 28514442, 33961781]; FCGRT (IntAct/BioGRID) [PMID 28514442, 33961781]; FNDC3A (IntAct/BioGRID) [PMID 28514442, 33961781]; HSPA5 (BioGRID) [PMID 33961781]; ITGA7 (IntAct/BioGRID) [PMID 28514442, 33961781]; KCNJ8 (IntAct/BioGRID) [PMID 28514442, 33961781]; LMAN2L (IntAct/BioGRID) [PMID 28514442, 33961781]; MAN1A2 (IntAct/BioGRID) [PMID 28514442, 33961781]; MAN2A2 (IntAct/BioGRID) [PMID 28514442, 33961781]; MIA2 (IntAct/BioGRID) [PMID 28514442, 33961781]; NCEH1 (IntAct/BioGRID) [PMID 28514442, 33961781]; NUP107 (BioGRID) [PMID 24927568].
CD1E interacts with PLXNA2 (IntAct/BioGRID) [PMID 28514442, 33961781]; POMK (BioGRID) [PMID 33961781]; POMT1 (IntAct/BioGRID) [PMID 28514442, 33961781]; SEMA4F (IntAct/BioGRID) [PMID 28514442, 33961781]; SGCB (BioGRID) [PMID 33961781]; STIM1 (IntAct/BioGRID) [PMID 28514442, 33961781]; SUSD5 (IntAct/BioGRID) [PMID 28514442, 33961781]; TMEM30A (IntAct/BioGRID) [PMID 28514442]; TMEM59L (IntAct/BioGRID) [PMID 28514442, 33961781]; TMEM67 (IntAct/BioGRID) [PMID 28514442].